Set: Decreased Size Of Nerve Terminals
Species: Homo sapiens
Database: Harmonizome dataset DisGeNET Gene-Disease Associations
Description: A reduction in the size of nerve terminals. (Human Phenotype Ontology, HP_0003443)
Link: https://www.disgenet.org/browser/0/1/0/C4025615
Set type: disease
Association: gene-disease associations curated from genetic association studies
Measurement: genetic association by data aggregation from genome-wide association and other genetic association studies

Genes (15):
- AGRN (agrin)
- AK9 (adenylate kinase 9)
- CHRNA1 (cholinergic receptor nicotinic alpha 1 subunit)
- CHRNB1 (cholinergic receptor nicotinic beta 1 subunit)
- CHRND (cholinergic receptor nicotinic delta subunit)
- CHRNE (cholinergic receptor nicotinic epsilon subunit)
- COL13A1 (collagen type XIII alpha 1 chain)
- COLQ (collagen like tail subunit of asymmetric acetylcholinesterase)
- DOK7 (docking protein 7)
- GFPT1 (glutamine--fructose-6-phosphate transaminase 1)
- LAMB2 (laminin subunit beta 2)
- LRP4 (LDL receptor related protein 4)
- MUSK (muscle associated receptor tyrosine kinase)
- RAPSN (receptor associated protein of the synapse)
- SCN4A (sodium voltage-gated channel alpha subunit 4)
